Autosomal dominant spastic paraplegia type 37
Homo sapiens, Orphanet rare diseases and associated genes

A pure form of hereditary spastic paraplegia characterized by a childhood- to adulthood-onset of slowly progressive spastic gait, extensor plantar responses, brisk tendon reflexes in arms and legs, decreased vibration sense at ankles and urinary dysfunction. Ankle clonus is also reported in some patients.

Identifier: ORPHA:171612
Parent terms: is a Autosomal dominant pure spastic paraplegia

Associated genes (2):
- KPNA3 (karyopherin subunit alpha 3): disease-causing germline mutation(s), PMID:34564892
- SPG37 (spastic paraplegia 37 (autosomal dominant)): disease-causing germline mutation(s)
